# GLIS2 (GLIS family zinc finger 2)

Organism: Homo sapiens
Source: ChEA3 tissue library, ovary
Content: genes co-expressed with the factor in samples of this tissue

Co-expressed genes (300):
VASN, TSC2, LLGL1, FOXP4, DNAAF5, NOTCH3, TCEA2, ARHGEF17, FLRT1, TTYH3, SSPOP, INTS1, IRF2BPL, ROR2, LRRTM1, TNRC18, CD248, ZNF703, WDR24, FOXO3B, MAPK8IP3, NAA60, RPTOR, VWF, LRRC4B,
NRXN2, ZBTB12, NTN3, ARMC5, LRPAP1, PTPN23, ZNF618, TMEM132E, PKD1P1, E4F1, TELO2, C1QL4, DVL3, FAM171A2, GPRC5B, FOXD4, TRIL, B4GALNT4, WDR6, SPSB3, CHTF18, ZNF786, HCFC1, PCDH8, MXRA5Y,
EFEMP2, RP11-1212A22.1, ALX4, ARX, POLR2A, NEURL4, SCARF2, NOTCH1, CCDC78, RBMXL3, TLE5, ADAMTS10, TMEM39B, PDZD4, MAFIP, RTN4R, XAB2, MEX3A, KCNH2, PKD1P6, WDR86, PCDHA2, SLIT1, GLI2, ADGRA2,
HS6ST1P1, SCN5A, GPR20, PTPRS, GAS1, GRK1, CASKIN1, CLIP3, CASKIN2, RAB11B, RP13-395E19.2, MIB2, ZSCAN25, TCF3, TCF7L1, KRABD3, SV2B, RP11-697E2.12, SNHG33, SEMA3G, CMTM5, RHBDL1, CRB2, FOXD4L1, MAG,
ZBTB45P1, KCNC1, NPHP4, C1QTNF4, AL034550.1, RAX2, UNKL, TPBGL, ASPNAT, FBN3, CCDC71, CREBBP, KCP, WFS1, LDB1, PDGFRB, CPNE1, GDF5, PIGQ, MGRN1, CSPG4P10, IFT140, FZD2, GRIK5, RP11-496I2.7,
CENPVL3, AHDC1, CLCN7, ALKBH4, ULK1, NCOR2, MED12, PRKAR1B, KDM4B, SLC13A4, ISYNA1, CRAMP1, ALK, ATP13A1, NTHL1, MATN4, KCNJ12, MEGF6, FUS, CSPG4P11, VEGFB, PCNX3, TRAPPC5, TSSK2, PLXND1,
ATN1, PDK2, ZNF598, USH1G, BCL9L, RUSF1, SEPTIN5, PNMA8B, NGFR, CPXM1, KCNG3, SGSH, ZIC4, TGFB3, VWFP1, WNT9A, CSPG4P13, TBL3, ABCA2, CHRNA1, RNF26, GPSM1, NELFB, SAMD11, CHRNG,
BRD4, LSM14B, RPL5P7, WDR90, LRP3, RP11-20I23.1, ARHGEF40, AC007389.1, CICP14, ADAMTS7, ZNF648, MED16, PCDHA1, PGAP3, FGFR1, MXRA8, ZNF335, PRRT4, GPR137, SCAP, CROCC, RBM38, DTX1, RAB40C, GPR162,
RP11-49P4.7, MLST8, FNTB, SNX21, FAM181A, EPHB4, GRM4, TMEM132A, ZNF425, ADRA1D, PREX1, TSPAN9, RP11-736N17.11, ERF, SLC7A8, TMEM201, PAX2, EHMT2, PACS2, LIMS2, OBSCN, RCOR2, RP11-335E8.1, CYP26B1, RAD9A,
ST8SIA2, AP2A2, H4C9, TIMM29, IDUA, ZNF212, CILP2, FGFRL1, TECPR2, ZNF282, NT5DC2, FBXL14, LRP5, SEMA4C, ABHD16B, TNK2, VAX2, HDAC4, SETD1B, NOL4L, AC009336.19, SDK2, RARA, ZNF517, UBE2O,
HDAC5, JMJD8, ADGRB2, PCDHB18P, PCGF2, LHX1, ZMIZ1, ADGRL1, EHMT1, TRIM46, SLC18A3, CTDSP1, FAM43A, VPS51, PPP1R13B, RAI1, IGSF9B, BAIAP3, DNASE1L2, TSPAN32, FGF17, ZNF710, PLXNA2, ANAPC5, RFX1,
BTBD2, DIPK1B, GTPBP6, SYS1, ARVCF, TBKBP1, PALD1, WDR13, AP000344.4, FAAP100, ATP2B3, AC079112.1, NHLRC4, CHERP, PTCH1, KIAA2013, JMJD4, GARS1P1, BCAN, ZNF687, RP11-460E7.8, CTC1, DUSP9, VASH1, NACC2
